Streptococcus pyogenes MGAS2096: curated Gene Ontology annotations
Source: UniProt-GOA
Evidence codes: ISS sequence or structural similarity

glycerol kinase activity (molecular function, GO:0004370)
- glpK (Glycerol kinase): enables, ISS

glycerol metabolic process (biological process, GO:0006071)
- glpK: involved in, ISS
